Compound: AURORA KINASE INHIBITOR AMG 900
Species: Homo sapiens
Database: DGIdb

Targets (4):
- AURKA (aurora kinase A): TTD
- AURKB (aurora kinase B): TTD
- AURKC (aurora kinase C): TTD
- TP53 (tumor protein p53): JAX-CKB
